Structure: photoreceptor
Species: Drosophila melanogaster
Database: Alliance of Genome Resources curated wild-type expression
Description: A light sensitive sense organ.
Identifier: FBbt:00005162
Parent terms: is a sense organ; part of visual system
Child terms with annotated genes: ocellus (34); eye (358); ommatidium (192); eyelet (3); Bolwig organ (102)
Further genes annotated only to more specific terms: 403

Genes expressed here (12):
- cac (cacophony): (adult stage, immunohistochemistry) PMID:22952921
- elav (embryonic lethal abnormal vision): (pupal stage, immunohistochemistry) PMID:23183823
- Fs (Follistatin): (pupal stage, in situ reporter) PMID:33149298
- Galphaq (G protein alpha subunit q): (adult stage, immunohistochemistry) PMID:22952921
- inaC (inactivation no afterpotential C): (adult stage, immunohistochemistry) PMID:22952921
- klar (klarsicht): (third instar larval stage, protein expression) PMID:10556085
- mir-980 (mir-980 stem loop): (third instar larval stage, RNA in situ) PMID:23107381
- ninaE (neither inactivation nor afterpotential E): (adult stage, immunohistochemistry) PMID:22952921
- norpA (no receptor potential A): (adult stage, immunohistochemistry) PMID:22952921
- ort (ora transientless): (adult stage, RNA in situ) PMID:12196539
- per (period): (adult stage, in situ reporter) PMID:10842219; (adult stage, immunohistochemistry) PMID:22217096
- PIP82 (PIP82): (pharate adult stage P8, immunohistochemistry) PMID:32579558; (pharate adult stage P11, in situ reporter) PMID:32579558; 22 more
